microRNA set: GO0048729 tissue morphogenesis
Species: Mus musculus
Database: miEAA, miRWalk GO mature

microRNAs (8):
mmu-miR-23b-3p, mmu-miR-27b-3p, mmu-miR-15a-5p, mmu-miR-122-5p, mmu-miR-324-3p, mmu-miR-24-3p, mmu-miR-26a-5p, mmu-miR-18a-5p
